Colon_Huang09_1gene_Hsa-miR-137Data
Homo sapiens, GeneSigDB

Table 5. Hsa-miR-137 expression data in lymph node positive (LNP) and lymph node negative (LNN) groups

Tissue: Colon
Study organism: Human
Platform: miRNA Array
Source paper: PMID 19659786, Table51

Genes (1):
MIR137
